microRNA set: receptor biosynthetic process
Species: Homo sapiens
Database: miEAA, miRPathDB GO Biological process mature

microRNAs (7):
hsa-miR-22-3p, hsa-miR-9-3p, hsa-miR-33a-5p, hsa-miR-199a-5p, hsa-miR-138-5p, hsa-miR-130a-3p, hsa-miR-34a-5p
